Organism: Homo sapiens
Source: RegNetwork

Targets (10):
APPL1 APPL2 CDH1 FSHR MBD3 RBBP4 RBBP7 SATB1 SPEN TP53

Regulator: MTA2 (metastasis associated 1 family member 2)
